Relations of Homo sapiens STK3 in curated interaction databases, through Pathway Commons

STK3 interacts with ABT1 (BioGRID) [PMID 33961781]; ACACA (IntAct/BioGRID) [PMID 23455922]; ADCYAP1 (IntAct/BioGRID) [PMID 26186194, 28514442, 33961781]; AKT1 (BioGRID) [PMID 20086174, 20231902]; ANKFY1 (BioGRID) [PMID 36736316]; ARSB (IntAct/BioGRID) [PMID 32707033]; ATG4B (IntAct/BioGRID) [PMID 20562859]; AURKB (IntAct/BioGRID) [PMID 24255178]; B2M (IntAct) [PMID 28169297]; BCAR1 (BioGRID) [PMID 33001583]; BIN2 (BioGRID) [PMID 35476518]; BRAF (BioGRID) [PMID 36038253]; BTRC (IntAct/BioGRID) [PMID 25900982, 28514442, 33961781, 36044955]; CACYBP (IntAct/BioGRID) [PMID 20562859]; CAPN10 (BioGRID) [PMID 33961781]; CASP3 (IntAct/BioGRID/HPRD) [PMID 11278283, 25241761]; CCDC174 (BioGRID) [PMID 33961781]; CDK1 (BioGRID) [PMID 27566175]; CDK3 (IntAct/BioGRID) [PMID 23455922]; CENPO (IntAct/BioGRID) [PMID 26496610]; CENPV (IntAct/BioGRID) [PMID 24981860]; CEP128 (IntAct/BioGRID) [PMID 26638075]; CEP43 (IntAct/BioGRID) [PMID 26638075]; CFAP298 (IntAct/BioGRID) [PMID 26496610]; CFTR (IntAct) [PMID 26618866, 36012204].
STK3 interacts with CLEC11A (BioGRID) [PMID 33961781]; CLEC16A (BioGRID) [PMID 36538041]; CNKSR1 (BioGRID/HPRD) [PMID 15075335]; CORO7 (BioGRID) [PMID 33162394]; CPNE1 (IntAct/BioGRID) [PMID 21988832]; CSNK1E (IntAct/BioGRID) [PMID 23455922]; CTTNBP2NL (BioGRID) [PMID 24255178]; CUL3 (BioGRID) [PMID 35563538]; DBN1 (IntAct/BioGRID) [PMID 32707033]; DDAH2 (IntAct/BioGRID) [PMID 21900206]; DST (IntAct/BioGRID) [PMID 23455922]; EGLN3 (IntAct/BioGRID) [PMID 26972000]; EIF4EBP1 (BioGRID) [PMID 20090955]; EMB (BioGRID) [PMID 33961781]; ERLIN2 (IntAct/BioGRID) [PMID 24255178]; FAM9B (IntAct/BioGRID) [PMID 25416956]; FBXW11 (BioGRID) [PMID 25332235, 25900982, 33961781]; FBXW7 (BioGRID) [PMID 29346117, 33658012]; FGFR1OP2 (IntAct/BioGRID) [PMID 24255178]; FREM1 (BioGRID) [PMID 20562859]; GABARAP (IntAct/BioGRID) [PMID 20562859, 31857374]; GABARAPL1 (IntAct/BioGRID) [PMID 20562859, 31857374]; GABARAPL2 (IntAct) [PMID 20562859]; GAD1 (IntAct/BioGRID) [PMID 25416956]; GBP2 (IntAct/BioGRID) [PMID 21900206].
STK3 interacts with GLYR1 (IntAct/BioGRID) [PMID 24981860]; GMCL1 (IntAct/BioGRID) [PMID 25416956]; GNAI1 (IntAct/BioGRID) [PMID 32707033]; GNAI2 (IntAct/BioGRID) [PMID 32707033]; GNAI3 (IntAct/BioGRID) [PMID 32707033]; GNAS (IntAct/BioGRID) [PMID 32707033]; GNB2 (IntAct/BioGRID) [PMID 32707033]; GOLGA1 (BioGRID) [PMID 34079125]; HAT1 (BioGRID) [PMID 35831314]; HSCB (IntAct/BioGRID) [PMID 28380382]; HSPE1 (BioGRID) [PMID 21988832]; IFI16 (BioGRID) [PMID 25693804]; IGHM (BioGRID) [PMID 33961781]; INA (IntAct/BioGRID) [PMID 32707033]; IQCN (BioGRID) [PMID 33961781]; ITCH (BioGRID) [PMID 36038253]; JPH3 (IntAct) [PMID 32814053]; KEAP1 (BioGRID) [PMID 30765703]; KHSRP (IntAct/BioGRID) [PMID 21900206]; KIAA1549 (BioGRID) [PMID 36038253]; KIF14 (BioGRID) [PMID 31586073]; KIF2B (IntAct/BioGRID) [PMID 28514442, 33961781]; KIF2C (IntAct/BioGRID) [PMID 24255178]; KIF3B (IntAct/BioGRID) [PMID 27173435]; LATS1 (BIND/BioGRID) [PMID 15688006, 17379520, 19962312, 22195963, 33141042, 33162394 and 3 more].
STK3 interacts with LATS2 (BIND/BioGRID/HPRD) [PMID 15688006, 19919647, 24255178, 26898830]; LRRK2 (BioGRID) [PMID 20949042]; MAP1B (IntAct/BioGRID) [PMID 23455922, 24366813, 32707033, 36736316]; MAP1LC3A (IntAct/BioGRID) [PMID 20562859]; MAP1LC3B (IntAct/BioGRID) [PMID 20562859, 31006538, 31857374]; MAP1LC3C (IntAct/BioGRID) [PMID 20562859, 31857374]; MAP1S (IntAct/BioGRID) [PMID 23455922, 24255178, 24366813, 32707033]; MAP4K2 (IntAct/BioGRID) [PMID 32707033]; MARK2 (BioGRID) [PMID 31080060]; MBP (BioGRID) [PMID 20212043]; MOB1A (IntAct/DIP/BioGRID) [PMID 18362890, 23972470, 24255178, 31941533, 37536630]; MOB1B (IntAct/BioGRID) [PMID 19919647, 24255178, 32296183, 37536630]; MOB3B (IntAct/BioGRID) [PMID 32296183]; MOB4 (IntAct/BioGRID) [PMID 19797269, 24255178, 32707033]; MPP1 (IntAct/BioGRID) [PMID 21900206]; MRPL40 (IntAct/BioGRID) [PMID 24366813]; MTMR7 (BioGRID) [PMID 27432908]; MYCBP2 (BioGRID) [PMID 36038253]; MYH1 (BioGRID) [PMID 36736316]; MYH13 (BioGRID) [PMID 36736316]; MYH15 (BioGRID) [PMID 36736316]; MYH2 (BioGRID) [PMID 36736316]; MYH3 (BioGRID) [PMID 36736316]; MYH6 (BioGRID) [PMID 36736316]; MYH7 (BioGRID) [PMID 36736316].
STK3 interacts with MYH8 (BioGRID) [PMID 36736316]; MYO1C (IntAct/BioGRID) [PMID 32707033]; NDUFV2 (BioGRID) [PMID 33961781]; NEB (IntAct/BioGRID) [PMID 23455922]; NOP16 (IntAct/BioGRID) [PMID 24981860]; NR4A1 (BioGRID) [PMID 33087562]; NRDC (BioGRID) [PMID 18362890]; NSUN5 (BioGRID) [PMID 26344197]; OGT (BioGRID) [PMID 32994395]; ORM2 (IntAct/BioGRID) [PMID 21988832]; PAEP (BioGRID) [PMID 33961781]; PEX19 (IntAct/BioGRID) [PMID 21988832]; PHAX (IntAct/BioGRID) [PMID 21900206, 35271311]; PHKA2 (BioGRID) [PMID 36736316]; PHKB (BioGRID) [PMID 36736316]; PIN1 (BioGRID) [PMID 33253791]; PLEKHA4 (BioGRID) [PMID 31091453]; PLEKHF2 (IntAct) [PMID 32296183]; PLK1 (IntAct/BioGRID) [PMID 20562859, 24255178, 27566175]; PPP2R5B (BioGRID) [PMID 33961781]; PRDX1 (IntAct) [PMID 23386615]; PTPN14 (BioGRID) [PMID 22948661, 27432908]; QARS1 (IntAct/BioGRID) [PMID 21900206]; RAE1 (IntAct/BioGRID) [PMID 24255178]; RAF1 (BIND/IntAct/DIP/BioGRID/HPRD) [PMID 15618521, 17889669, 20086174, 20212043, 24929361].
STK3 interacts with RASSF1 (IntAct/BioGRID) [PMID 14729613, 17379520, 17598981, 17889669, 18347058, 20086174 and 12 more]; RASSF2 (IntAct/BioGRID) [PMID 20562859, 20920251, 23455922, 24255178, 24366813, 24981860 and 8 more]; RASSF3 (IntAct/BioGRID) [PMID 20920251, 23455922, 24255178, 24366813, 32707033, 36736316]; RASSF4 (IntAct/BioGRID) [PMID 20920251, 23455922, 24255178, 24366813, 25416956, 32296183]; RASSF5 (IntAct/DIP/BioGRID) [PMID 16892067, 20562859, 20920251, 21988832, 23455922, 23972470 and 5 more]; RASSF6 (IntAct/BioGRID) [PMID 19797269, 20920251, 24366813, 26186194, 28514442, 33961781 and 1 more]; RBM39 (BioGRID) [PMID 35271311]; RECQL4 (BioGRID) [PMID 29229926]; RIN2 (BioGRID) [PMID 36736316]; RIPK4 (IntAct/BioGRID) [PMID 26972000]; RNF43 (BioGRID) [PMID 35676246]; RUNDC3B (IntAct/BioGRID) [PMID 24255178]; SAV1 (BIND/IntAct/BioGRID/HPRD) [PMID 15688006, 16930133, 17379520, 20562859, 20920251, 21988832 and 11 more]; SCGN (BioGRID) [PMID 33961781]; SKP2 (IntAct/BioGRID) [PMID 28514442, 33961781]; SLITRK6 (BioGRID) [PMID 33961781]; SLMAP (IntAct/BioGRID) [PMID 24255178, 25416956, 32707033, 33571521]; SNIP1 (IntAct/BioGRID) [PMID 32296183]; SPRTN (BioGRID) [PMID 33567341]; SPTBN1 (IntAct/BioGRID) [PMID 32707033]; SQSTM1 (IntAct) [PMID 20562859]; STAU1 (BioGRID) [PMID 36232890]; STK4 (IntAct/BioGRID) [PMID 20562859, 20920251, 23386615, 23455922, 24255178, 24366813 and 5 more]; STRIP1 (IntAct/BioGRID) [PMID 24255178, 32707033]; STRN (IntAct/BioGRID) [PMID 24255178, 32707033].
STK3 interacts with STRN3 (IntAct/BioGRID) [PMID 24255178, 32707033]; STRN4 (IntAct/BioGRID) [PMID 24255178, 32707033]; SULT2A1 (BioGRID) [PMID 21988832]; SUV39H1 (BioGRID) [PMID 36129980]; TAB1 (BioGRID) [PMID 36736316]; TAF13 (IntAct/BioGRID) [PMID 32707033]; TAF1C (BioGRID) [PMID 33961781]; TAFAZZIN (BioGRID) [PMID 22078877]; TFPT (IntAct/BioGRID) [PMID 25416956, 32296183]; THAP12 (IntAct/BioGRID) [PMID 24255178]; TIPARP (BioGRID) [PMID 35439318]; TRAF1 (IntAct/BioGRID) [PMID 25416956, 32296183]; TRIM67 (BioGRID) [PMID 36215168]; TSPYL1 (IntAct/BioGRID) [PMID 24255178]; VAPA (IntAct/BioGRID) [PMID 23455922, 28514442, 32707033, 33961781, 35271311]; VAPB (IntAct/BioGRID) [PMID 28514442, 33961781]; VCP (BioGRID) [PMID 29540532]; VIRMA (BioGRID) [PMID 29507755]; WWTR1 (IntAct) [PMID 22078877]; XPO1 (BioGRID) [PMID 26673895]; YWHAB (IntAct/BioGRID) [PMID 24255178, 36736316]; YWHAE (BioGRID) [PMID 36736316]; YWHAG (IntAct/BioGRID) [PMID 36931259]; YWHAH (IntAct/BioGRID) [PMID 36736316, 36931259]; YWHAQ (BioGRID) [PMID 36736316].
STK3 interacts with ZC3H7A (BioGRID) [PMID 21988832]; ZDHHC17 (IntAct) [PMID 24705354]; ZIM2 (IntAct/BioGRID) [PMID 28514442, 33961781]; ZNF133 (IntAct/BioGRID) [PMID 28514442, 33961781]; ZNF189 (BioGRID) [PMID 36736316]; ZNF420 (IntAct/BioGRID) [PMID 28514442, 33961781]; ZNF554 (BioGRID) [PMID 33961781]; ZNF695 (IntAct/BioGRID) [PMID 28514442, 33961781]; ZNF718 (BioGRID) [PMID 33961781].
STK3 is in a complex with DLG5 (CORUM) [PMID 28087714]; NEK2 (CORUM) [PMID 21076410]; SAV1 (CORUM) [PMID 16930133, 21076410]; STK4 (CORUM) [PMID 28087714].